# regulation of neuron differentiation

Organism: Mus musculus
Source: miEAA, miRPathDB GO Biological process mature

microRNAs (8):
- mmu-miR-3058-5p
- mmu-miR-126a-5p
- mmu-miR-582-5p
- mmu-miR-27a-5p
- mmu-miR-3078-5p
- mmu-miR-142a-5p
- mmu-miR-135b-5p
- mmu-miR-135a-5p
